Transcription factor: JUN (Jun proto-oncogene, AP-1 transcription factor subunit) (part 8 of 11)
Species: Homo sapiens
Database: UniBind robust binding sites
Method: ChIP-seq peaks with a well-placed motif match, within 1000 bases of a transcription start site; from most of the collection's experiments

Genes with a site, most supported first, continued:
SMARCC2, AC073896.4, GLS2, ENSG00000285528, NACA, ENSG00000273536, MBD6, TAFA2, LOC100419700, CSRP2, TMTC2, AC091214.1, ENSG00000139323, POC1B-GALNT4, AC009522.1, LINC02392, ENSG00000257195, MRPL42, ENSG00000287454, AC007513.1, GNPTAB, EID3, ENSG00000257611, POLR3B, FICD,
LINC01498, LINC01486, FAM222A-AS1, GLTP, AC007834.1, CCDC63, CUX2, LINC02356, ENSG00000257624, HRK, AC004263.1, CABP1-DT, OASL, AC027290.1, MIR6880, ENSG00000256292, ADGRD1, ENSG00000280002, ENSG00000280311, ENSG00000289235, ENSG00000279951, SACS, LOC124903135, SPATA13, FLT3,
ENSG00000215486, RGCC, ENSG00000225727, SNORA31B, SLC25A30, ENSG00000251015, RNU2-6P, AL157369.1, RCBTB2, AL157813.1, ENSG00000289900, MLNR, KCNRG, RPS4XP16, RNY1P6, ENSG00000289644, EDNRB, OBI1-AS1, AL354811.2, AL354811.1, ENSG00000203441, AL355338.1, ZIC2, PCCA, ENSG00000274605,
TFDP1, ENSG00000233695, OR4U1P, RNASE1, RPGRIP1, SALL2, TRAV14DV4, OXA1L, OXA1L-DT, MMP14, PSMB11, ENSG00000288931, IRF9, LTB4R2, LTB4R, ENSG00000258493, AL133163.2, ENSG00000258671, LRFN5, RN7SL3, ENSG00000258592, LOC100420347, AL049874.3, PPP2R5E, ENSG00000261242,
SYNE2, RAB15, MAX-AS1, RPL12P7, CCDC177, AC004817.5, METTL5P1, RNU4ATAC14P, CCDC88C-DT, SERPINA13P, AL356017.1, AK7, LOC105370645, AL137786.3, CYP46A1, RNU1-47P, DEGS2, ENSG00000274884, SNORD114-1, SNORD114-20, DIO3OS, MOK, ENSG00000289917, MIR203A, MIR203B,
AKT1, IGHD3-16, IGHD2-15, MKRN3, AC021979.2, OCA2, ENSG00000271616, ENTREP2, FAN1, SCG5, AC123768.5, GOLGA8A, AC078909.1, AC020658.5, CCDC9B, CAPN3, RNU6-188P, ENSG00000262560, SORD, AHCYP7, AC020891.1, SCG3, MYO5C, RAB27A, PRTG,
AC090518.1, RPS13P7, ALDH1A2, RORA, C2CD4B, PAQR5-DT, AC027237.4, ENSG00000243007, PPIAP46, MIR631, AC090181.2, LINGO1-AS1, TBC1D2B, SH2D7, DNAJA4, ENSG00000261303, ARNT2-DT, ABHD17C, MESD, AC024270.5, AC012291.2, ENSG00000259195, AGBL1, LINC01586, ENSG00000260123,
RHCG, PLIN1, FES, ENSG00000288872, ENSG00000259702, AC022523.1, ALDH1A3, ENSG00000286901, DECR2, PIGQ, ENSG00000282907, STUB1, METRN, AC009041.1, AL031705.1, MSRB1, AC005606.1, TEDC2-AS1, TBC1D24, RNU1-125P, ZSCAN10, PPL, MRTFB, MARF1, MIR484,
ENSG00000279415, XYLT1, ENSG00000279747, POLR3E, ENSG00000260905, ENSG00000280400, NFATC2IP, QPRT, PRRT2, ENSG00000280893, SEZ6L2, CORO1A, ZNF785, AC093249.2, ZNF689, ENSG00000289491, ENSG00000280132, ENSG00000260782, NETO2, ENSG00000260281, LOC105371240, ENSG00000260031, AC007493.2, LINC02128, MPHOSPH10P1,
MMP2, ENSG00000205361, ENSG00000291095, MT1X, ENSG00000259827, CFAP69P1, ENSG00000260068, BEAN1-AS1, ENSG00000260650, CMTM4, NAE1, PDP2, ENSG00000280416, TPPP3, AC027682.6, AC027682.2, RNU6-22P, AC012321.1, NOB1, ENSG00000279815, AC010547.2, ZNF821, ENSG00000279757, AC009120.5, RNU6-237P,
ENSG00000280152, LOC105371354, ENSG00000279021, HSD17B2, CEDORA, SLC38A8, ENSG00000260410, ENSG00000260340, LINC02139, FOXC2, ENSG00000260443, CDT1, LOC128462377, SPATA2L, PRDM7, AC133919.1, LINC02193, ENSG00000262434, RTN4RL1, DPH1, MIR6776, AC027796.1, NCBP3, ZMYND15, AC004771.3,
AC004148.1, TXNDC17, KIAA0753, LOC122526780, ENSG00000215067, RNASEK, RNASEK-C17orf49, BCL6B, TMEM95, AC026954.3, FGF11, SAT2, BORCS6, AC005291.2, MAP2K4, RPL21P122, MIR1269B, AC005277.1, AC005304.1, FBXW10B, TRIM16, ZNF287, ZNF624, AC098850.2, ENSG00000278864,
TOM1L2, MYO15A, AC004702.1, CCDC144CP, ENSG00000265916, LINC01563, NATD1, KRT18P55, H3P41, ENSG00000264538, AC127024.4, AC127024.5, LRRC37B, ENSG00000264300, ENSG00000280245, ENSG00000264458, SPACA3, CCL2, SLFN14, CCL5, AC243773.2, RDM1P5, ENSG00000266101, MIR6884, ENSG00000287644,
AC004231.3, KRTAP3-1, KRTAP4-8, HAP1, ACLY, AC100793.2, ENSG00000267750, GPATCH8, DBF4B, MIR6783, ENSG00000264070, ENSG00000291175, LOC107985028, SCRN2, AC004477.2, AC004477.3, AC002401.4, TMEM92, LOC101927253, ABCC3, AC005920.4, AC007638.1, RNU6-1158P, AC015845.2, MRPS23,
AC015813.1, RNU1-52P, ENSG00000267318, TBC1D3P1-DHX40P1, LOC105371848, WFDC21P, H3P42, ENSG00000213228, BRIP1, ENSG00000279369, CSHL1, HELZ, ENSG00000266473, ENSG00000230258, COG1, AC137735.1, ENSG00000288006, RAB37, MRPL58, RNU6-24P, ENSG00000267518, RNU6-97P, AC111170.1, CEP295NL, AC100788.1,
ENSG00000262772, LINC01978, CCDC40, AC087741.1, ENSG00000185168, FSCN2, PPP1R27, AC145207.6, LRRC45, GPS1, RFNG, ENSG00000262147, MIR4525, ENSG00000266575, ENSG00000132204, ENSG00000266441, AP001094.1, GACAT2, AP001180.2, AP001120.5, ENSG00000267661, ENSG00000267199, ANKRD29, AC007996.1, AQP4-AS1,
AC007998.4, ENSG00000267337, SLC14A1, ARK2C, RNU6-1131P, SMAD7, DCC, MIR4529, ENSG00000231544, AC105105.1, ZNF532, LMAN1, AC090409.2, ENSG00000288828, AC015819.5, LOC124904332, ENSG00000282508, CDC34, PLPPR3, R3HDM4, GPX4, MIR4321, AC005944.1, MATK, ZFR2,
AC007292.3, TIPE1, MIR7-3, AC005523.2, TICAM1, VMAC, ENSG00000267314, MLLT1, DENND1C, ENSG00000290427, CTXN1, ENSG00000269139, ENSG00000267986, KRI1, KANK2, EPOR, RGL3, PRKCSH, ODAD3, ZNF441, ZNF491, ZNF844, ZNF799, ENSG00000268744, ZNF443,
ENSG00000268870, ENSG00000230310, ENSG00000267519, ENSG00000266913, PKN1, EPHX3, CYP4F12, OR10H1, ENSG00000291059, AC008737.3, CCDC194, SLC27A1, B3GNT3, TM6SF2, ENSG00000267629, GMIP, ZNF14, ZNF430, AC123912.2, ENSG00000274503, AC005307.1, AC008798.2, AC005597.1, TSHZ3, ENSG00000267662,
KMT2B, SYNE4, TBCB, ZNF585B, SIPA1L3, WDR87, SARS2, MRPS12, ZNF780B, PRX, SERTAD3-AS1, B9D2, ENSG00000288773, AC093503.2, ENSG00000279861, RN7SL322P, ZNF114, FUT2, MAMSTR, LOC105372432, SAXO3, KASH5, LOC101928295, RCN3, CPT1C,
ENSG00000287001, KLK6, ENSG00000267990, NKG7, ZNF577, ZNF649-AS1, ENSG00000268015, ZNF610, ZNF578, AC010332.3, ZNF701, LOC137778871, ZNF320, ZNF347, ZNF665, ZNF765, DPRX, NLRP12, PRKCG, CACNG7, LENG1, TNNT1, AC006116.9, ZNF542P, ZNF418,
A1BG-AS1, ZNF324, ENSG00000225234, ENSG00000290050, LINC01954, ENSG00000270488, MYCNUT, ENSG00000289364, ENSG00000228999, LINC01884, KLHL29, KIF3C, AGBL5-AS1, AC074011.1, WDR43, ALK, ENSG00000280154, HEATR5B, GPATCH11, ENSG00000225402, PIRAT1, ENSG00000235848, MTA3, ENSG00000252804, AC093702.1,
RN7SKP119, STON1, TSPYL6, MTIF2, PRORSD1P, PPP4R3B-DT, BCL11A, AC093159.1, AC007880.1, LOC124906140, AC012370.1, PPP3R1-AS1, EMX1, PRADC1, EGR4, RPSAP28, SLC4A5, DQX1, LOC102724497, CTNNA2, ENSG00000276362, KCMF1, ENSG00000290085, ENSG00000246575, RNU1-38P,
ENSG00000266931, ANAPC1P2, AC092651.3, ENSG00000291142, ANKRD36C, EIF5B, BBIP1P1, TBC1D8, TBC1D8-AS1, AC007271.1, IL18RAP, ENSG00000235522, SH3RF3, ENSG00000236307, TTL, STEAP3, DBI, C2orf76, RPL17P15, LINC01101, AC110926.2, RPL14P6, CCDC74A, ENSG00000290902, ENSG00000230992,
CCNT2, ENSG00000224043, DARS1, SFXN4P1, ENSG00000276706, ENSG00000279876, AC018678.1, ACVR2A, ENSG00000228236, LINC01818, STAM2, AC079790.2, CCDC148, SCN9A, ENSG00000214369, RNU6-1006P, MYO3B, ENSG00000275414, CYBRD1, RAPGEF4, ENSG00000279160, MTX2, AC010680.2, AC093911.1, ENSG00000234595,
ZSWIM2, TFPI, ENSG00000290089, STAT1, CCDC150, ENSG00000282836, ENSG00000290906, IMPDH1P10, INO80D, AC008269.1, CRYGC, SPAG16, ENSG00000196096, ENSG00000232970, RUFY4, IHH, SLC4A3, LOC124908064, TMEM256P2, CT75, SGPP2, KCNE4, FAM124B, ENSG00000289265, ENSG00000230621,
DNER, SP110, ENSG00000289157, MIR1244-1, ENSG00000260622, ALPP, CHRNG, ENSG00000279809, ACKR3, AC112721.2, ENSG00000274346, SNED1, ENSG00000274269, ENSG00000232528, LOC100289473, PDYN-AS1, RN7SL555P, SLC4A11, AL109976.1, RNF24, ENSG00000252096, LINC01751, ENSG00000224711, HSPBAP1P1, ENSG00000182621,
ANKEF1, ENSG00000230750, LINC00687, ENSG00000234265, SEL1L2, MACROD2, AL132765.2, RBBP9, RIN2, AL121759.2, CST9LP2, SYNDIG1, AL157413.1, PYGB, RNA5SP481, TSPY26P, POFUT1, PLAGL2, LOC124900460, MIR1289-1, RN7SL237P, ARHGAP40, LPIN3, CHD6, TOX2,
ENSG00000283142, LOC101929863, CD40, EYA2, EYA2-AS1, ZMYND8, AL357558.3, ENSG00000287335, RIPOR3, LINC01524, ENSG00000235415, CASS4, MIR3195, AL354836.1, BIRC7, ARFRP1, ZGPAT, ENSG00000273154, SLC2A4RG, OPRL1, RGS19, LOC102724594, LOC102724652, ANKRD20A11P, LOC105377134,
SAMSN1-AS1, LOC105372738, ENSG00000228600, MRPL39, ADAMTS5, LINC01697, ENSG00000236056, KCNE1, CBR1, ENSG00000289001, DSCR4, DSCR8, RSPH1, RSPH1-DT, SLC37A1, LINC01671, PDE9A, ENSG00000281420, PWP2, LOC105372832, ENSG00000182912, MIR6815, AL133493.2, LSS, MCM3AP-AS1,
ENSG00000234121, ENSG00000231004, CLDN5, SEPTIN5, RTL10, ARVCF, PRODHLP, SLC9A3P2, SLC7A4, ENSG00000291240, IGLV1-51, ENSG00000226595, ENSG00000253120, ZDHHC8BP, DERL3, SGSM1, ENSG00000231933, RNU6-1219P, AC000035.1, GAL3ST1, RNU6-1128P, ENSG00000230866, MIR3909, MIR6069, HMOX1,
RASD2, Z82215.1, FOXRED2, CSF2RB, AL022315.1, AL021707.8, ENSG00000225720, SACK1F, ENSG00000227413, AL035658.1, EP300-AS1, SHISA8, SERHL2, TTLL1-AS1, SHISAL1, SELENOO, TRABD-AS1, ADM2, KLHDC7B, AC000050.1, IL5RA, SRGAP3-AS2, SRGAP3, SRGAP3-AS4, ENSG00000180385,
GHRL, ENSG00000288969, AC091493.1, KAT2B, ENSG00000272282, CCR4, RNU6-243P, ENSG00000290046, DLEC1, DDTP1, XIRP1, NKTR, HIGD1A, ENSG00000280571, ENSG00000227245, ANO10, AC006058.1, ENSG00000280435, UQCRC2P1, MIR4271, AMIGO3, MIR5193, SEMA3F, DOCK3, MIR4787,
ENSG00000272762, ITIH4, WNT5A-AS1, RPS8P5, PDHA1P1, AC135507.1, AC093418.1, PTPRG, PSMD6-AS1, ADAMTS9, AC114401.1, LMOD3, ENSG00000270562, SHQ1, ENSG00000291222, LINC00960, LINC03214, ENSG00000239445, RNU6-26P, TMEM45A, LINC01215, DIMT1P1, NECTIN2P1, RFKP2, AC108693.2,
H2BP3, LOC124909412, ENSG00000242816, ARHGAP31, CFAP91, ENSG00000285585, CASR, ROPN1B, SLC41A3-AS1, KLF15, NUDT16L2P, BCL2L12P1, ACP3, ENSG00000214283, ENSG00000286396, LINC01391, NMNAT3, ENSG00000249540, TPT1P3, SLC9A9, RPS17P10, ENSG00000241985, ENSG00000240477, AC026347.1, AC092994.1,
ENSG00000206120, EIF5A2, PLD1, TMEM212, NAP1L5P1, NLGN1, EIF3EP4, ENSG00000251730, HTR3C, VWA5B2, EHHADH, MIR5588, RPL34P10, ENSG00000226859, FETUB, ENSG00000224187, UTS2B, RNU6ATAC24P, DLG1, DLG1-AS1, LRCH3, DGKQ, RGS12, ENSG00000270090, ENSG00000287331,
ENSG00000245468, AFAP1-AS2, LOC100422637, ZNF518B, ENSG00000287154, ANAPC4, AC024132.1, LINC02261, PCDH7, TBC1D1, FAM114A1, MIR574, CHRNA9, SHISA3, SLC10A4, LRRC66, RASL11B, AC110611.1, ENSG00000205682, EPHA5, EPHA5-AS1, ENSG00000236562, LOC100419046, LOC124900175, TMPRSS11F,
TMPRSS11BNL, ENSG00000291282, TMPRSS11E, SULT1E1, AMTN, EPGN, PRKG2, NKX6-1, HSD17B11, GPRIN3, TSPAN5, C4orf54, DAPP1, AC097459.1, ENSG00000248161, MANBA, ARHGEF38, ENSG00000250522, GIMD1, CYP2U1, LEF1, CFI, ENSG00000285330, ENSG00000249519, AC139718.2,
PABPC4L, PES1P1, AC015631.1, PCDH18, RNU6-531P, LINC02507, ARFIP1, TIGD4, ENSG00000287642, AC106865.2, LOC105377503, FSTL5, CPE, DDX60, ENSG00000251171, LINC02268, HPGD, ENSG00000251584, SORBS2, ZFP42, TPPP, ENSG00000289088, ZDHHC11B, LOC124906471, SLC12A7,
LINC02212, TRIO, LINC02223, ENSG00000248693, AC139497.1, ENSG00000271874, IL7R, MROH2B, CCDC152, RPS17P11, PELO, ITGA1, ITGA2, ITGA2-AS1, ENSG00000286048, HSPB3, MCIDAS, SLC38A9, LOC101928505, ERCC8, NDUFAF2, LRRC70, AC093248.1, AC093523.1, ENSG00000215006,
LOC101928924, LINC02056, LOC101060067, GCNT4, LHFPL2, LOC124901013, MEF2C-AS2, MEF2C-AS1, CETN3, CETN3-AS1, AC074132.1, ENSG00000287447, FAM81B, ENSG00000248202, ENSG00000251553, ENSG00000271849, ENSG00000248966, SEMA6A, SEMA6A-AS2, ALDH7A1, PHAX, ADAMTS19, ENSG00000197536, ENSG00000283782, TH2LCRR,
ENSG00000280104, FSTL4, MTND5P11, MTND4LP30, MTND4P12, MTND3P25, ENSG00000263963, NME5, EGR1, ENSG00000249215, AC008667.3, AC008667.4, NRG2, DND1, PCDHA12, ENSG00000278915, PCDHB3, PCDHGA11, ENSG00000277568, AC010251.1, ABLIM3, AC022100.1, SGCD, SOX30, C5orf52,
AC008662.1, RPS15P6, WWC1, KRT18P41, ENSG00000280318, NKX2-5, ENSG00000251670, MIR4634, CPLX2, CEP192P1, NOP16, HIGD2A, CDHR2, DOK3, AC139795.2, OR1X5P, ENSG00000253520, LINC00847, HEIH, ENSG00000250900, AL035696.1, LINC03066, AL357054.4, AL033381.3, ENSG00000216657,
SNRNP48, TMEM14C, MAK, ENSG00000232947, ENSG00000217078, RNF144B, KAAG1, LOC105374981, U91328.3, H4C6, H2BC9, BTN3A3, ZKSCAN4, ZSCAN12, SCAND3-AS1, COX8CP1, LINC01623, GABBR1, ENSG00000224312, HLA-L, ENSG00000229068, MUC22, ENSG00000222895, LINC01149, MIR6832,
HLA-DPB1, ENSG00000227154, ENSG00000229559, MDGA1, UNC5CL, TBCC, ENSG00000219222, AL355802.3, AL136131.2, MIR4642, ENSG00000237530, RCAN2-DT, RHAG, CRISP1, TMEM14A, AL034374.1, HMGCLL1, KIAA1586, ENSG00000237643, KHDC1L, KHDC1-AS1, ENSG00000243501, CGAS, RIPPLY2, AL139232.1,
SRSF12, RRAGD, MMS22L, MIR2113HG, ENSG00000283010, ENSG00000289501, COQ3, RNU6-527P, RTN4IP1, QRSL1, RPL21P65, ENSG00000272476, RNU6-1115P, LINC02527, AL357514.1, LOC124901497, LINC02534, RSPH4A, MAN1A1, AL078600.1, HDDC2, ENSG00000226149, AL121970.1, SLC35D3, IL20RA,
LINC01625, HYMAI, UTRN, STXBP5, SAMD5, RAET1M, MIR1273C, LOC102724087, RN7SL366P, AL133538.1, MPC1, ENSG00000261420, RNASET2, ENSG00000249141, AL606970.1, AL136129.1, MAFK, CARD11, ENSG00000188365, AC093620.1, RNU6-218P, CCZ1B, THSD7A, ENSG00000271253, ENSG00000285592,
FAM221A, AC006026.3, MIR148A, AC010719.1, SNX10, ENSG00000286507, HOXA10-AS, MIR196B, EVX1, EVX1-AS, AC004549.1, AC005013.1, CPVL-AS2, CPVL, AC005154.3, ENSG00000281039, PDE1C, ENSG00000289089, AC007349.4, AC007349.1, TRG-AS1, PSMA2, MRPL32, ENSG00000256646, YKT6,
NUDCD3, AC073325.1, COBL, ENSG00000218586, NIPSNAP2, TYW1B, FZD9, MLXIPL, LINC03009, CCDC146-AS1, ENSG00000273341, ENSG00000281008, ENSG00000224134, TMEM243, ABCB1, ENSG00000270812, CFAP69, ENSG00000289836, MIR4652, AC003092.1, ENSG00000219807, PON3, ENSG00000290101, MIR591, MIR4658,
PMS2P1, ENSG00000272752, AC092849.3, SAP25, TFR2, EPHB4, FAM185A, AC105052.5, ARMC10, ENSG00000290116, LOC124901861, NRCAM, LRRN3, LSMEM1, GPR85, TSPAN12, RNA5SP240, ASB15, ENSG00000292309, MIR129-1, RNU6-177P, RNA5SP242, RNA5SP243, STRIP2, TMEM209,
MIR6133, ENSG00000271414, MTPN, KLRG2, ENSG00000285904, TRBVB, FAM131B, CNTNAP2, SSPOP, LOC128092247, GBX1, MIR671, SEPTIN7P6, FABP5P3, CNPY1, AC100810.3, ENSG00000289473, FAM66B, ENSG00000291048, ENSG00000270966, ERI1, FAM86B1, LOC100419761, RNA5SP256, PSD3,
SH2D4A, RPL30P9, GFRA2, DMTN, PPP3CC, ENSG00000253930, ENSG00000289584, ENSG00000253535, EXTL3-AS1, AC108449.2, LOC107986935, AC102945.1, WRN, PURG, AF279873.3, AC124067.1, LINC01605, AC137579.1, STAR, BAG4, LSM1, ADAM32, AC087518.1, DKK4, RNU1-124P,
ENSG00000254348, TCEA1, MRPL15, FAM110B, BHLHE22, CYP7B1, AC104232.3, RRS1, RRS1-DT, ADHFE1, ENSG00000285791, AC009879.4, CPA6, KCNB2, RNU6-1220P, RN7SL41P, ENSG00000253237, LOC105375924, WWP1, WWP1-AS1, MMP16, ENSG00000253553, RNU6-925P, C8orf88, ENSG00000253105,
RNU6-1092P, AP003469.3, AC025370.2, RIMS2, AC091010.1, TMEM74, ENSG00000253434, SNTB1, AC108136.1, AC100872.2, AC016405.2, FER1L6-AS1, AC100871.2, LINC02964, ENSG00000229140, LINC02055, LOC100129367, AGO2, ENSG00000280303, LINC01300, ASTILCS, ENSG00000253196, PYCR3, OPLAH, SHARPIN,
MAF1, SCX, AC233992.1, MIR6848, CATSPERQ, ENSG00000271698, TMEM276, RN7SL395P, PGM5P3-AS1, ENSG00000284986, AK3, AL353151.2, LINC01235, ZDHHC21, ENSG00000215237, RNU4ATAC11P, DCAF12, MYORG, SPMIP6, PHF24, TESK1, ENSG00000288586, CLTA, AL513165.1, IGFBPL1,
ENSG00000291061, ENSG00000237557, LOC105376060, ENSG00000212952, FAM88E, FAM88B, LERFS, ZNF658, TRPM6, ENSG00000290551, AL353774.1, LOC101927575, SLC28A3-AS1, GAS1, LINC02893, ENSG00000288903, LINC01508, AUH, PAICSP2, ASPN, LINC02603, TMOD1, KRT18P13, HEMGN, MIR6854,
SMC2, PPIAP88, MIR3927, RNU6-1013P, FAM225A, RNF183, ENSG00000270917, NEK6, MVB12B, ANGPTL2, MIR3154, SH3GLB2, ENSG00000224988, GPR107, ENSG00000289226, HMCN2, LOC124900284, AIF1L, PLPP7, AL358781.1, SURF1, SURF2, REXO4, SLC2A6, BRD3,
COL5A1, LINC02907, LOC107987142, LHX3, MT-ND3, MT-ND4, MT-TG, MT-TR, MT-ND4L, CRLF2, MIR4770, ENSG00000287171, PRPS2, AC079171.1, BMX, RNU5F-7P, PHKA2, ENSG00000286724, BCLAF3, PDK3, NR0B1, XK, LINC03099, ENSG00000235685, ENSG00000225238,
LINC01204, MIR221, ENSG00000236751, VEZTP1, MAGED2, ENSG00000228328, GCNA, RTL5, SLC16A2, RTL3, MIR4328, ENSG00000270446, PCDH19, RNU6-587P, TCEAL7, TMSB15B, ENSG00000231728, ENSG00000225728, ENSG00000101883, NKAPP1, ZBTB33, XIAP, ENSG00000232412, XPNPEP2, RAB33A,
ENSG00000228450, HS6ST2, LINC00632, ENSG00000176289, AC244197.2, L1CAM, SNORA70, AC006157.1, TTTY14, KLHL17, AL645608.7, LOC100288175, SLC35E2B, TMEM52, PRKCZ, WRAP73, GFOD3P, AJAP1, ENSG00000289893, ESPN, MIR4252, NOL9, TAS1R1, ENSG00000232663, PIK3CD,
LZIC, NMNAT1, AL357140.2, RBP7, AL139424.3, FBXO2, MAD2L2, CFAP107, AL451042.1, ENSG00000291077, AL590644.1, IFFO2, PLA2G2C, ENSG00000226664, ENSG00000289402, CDA, ENSG00000236073, ENSG00000231978, HSPG2, ENSG00000237200, MIR3115, ENSG00000289835, LOC124904769, GPN2-AS1, WDTC1,
ENSG00000224311, AL445490.1, ENSG00000270605, ENSG00000215900, NKAIN1, LDC1P, HCRTR1, TRIM62, RN7SKP16, CSMD2, GJB5, ENSG00000228348, EVA1B, AL596257.1, FHL3, COL9A2, ENSG00000213172, ENSG00000290111, KCNQ4, SLFNL1-AS1, SCMH1-DT, EDN2, C1orf210, IPO13, ENSG00000288573,
KLF17, ENSG00000281825, ENSG00000225779, CYP4A11, FOXD2, LINC01738, ENSG00000226133, AGBL4-AS1, RNU6-1281P, AL050343.2, RNA5SP48, ENSG00000224680, AL591167.1, ENSG00000230138, LOC124900439, IFT25, LRRC42, LDLRAD1, MRPL37, CYB5R5, TMEM61, LOC105378736, MIR4422HG, ENSG00000236888, LINC01748,
AC099791.4, L1TD1, ENSG00000116652, ENSG00000228056, AL445205.1, DNAJC6, SGIP1, IL23R, RNU6-1031P, LRRC53, ACADM, ENSG00000230863, AC092813.2, AC104458.1, ENSG00000288543, NEXN, ENSG00000233008, ENSG00000240520, COL24A1, ENSG00000284637, GBP6, ENSG00000287372, AC092805.1, LINC02788, DPYD-AS2,
DPYD, ENSG00000288810, PLPPR4, LOC124904580, VAV3-AS1, GPSM2, ELAPOR1, CFAP276, MYBPHL, AL158847.1, PPM1J, ENSG00000261595, TSPAN2, LINC01762, PTGFRN, AL157904.1, SPAG17, LOC105378930, TBX15, AL359915.1, LINC01780, ENSG00000290735, ENSG00000234571, LINC01145, ENSG00000289565,
ENSG00000291242, RNVU1-1, APH1A, FALEC, ENSG00000259357, RNU6-884P, SELENBP1, AL450992.2, AL450992.3, FLG-AS1, S100A9, UBE2Q1-AS1, KCNN3, DPM3, PAQR6, AL365181.3, AL590666.4, HDGF, KIRREL1, SPTA1, RNA5SP60, OR10J2P, CASQ1, NHLH1, AL121985.1,
ADAMTS4, NR1I3, ENSG00000227243, RNA5SP63, PBX1, RNU6-171P, ENSG00000238022, LRRC52, RPS13P1, AL359962.1, SELE, RN7SL333P, FMO1, FMO4, TNFSF18, TEX50, KIAA0040, ENSG00000227141, KIAA1614-AS1, AL162431.1, AL355482.1, AL449223.1, RNF2, PDC-AS1, ENSG00000223847,
KCNT2, ASPM, ENSG00000237861, RNU6-570P, ZNF281, AC104461.1, KIF21B, AL358473.1, SHISA4, RNPEP, GOLT1A, PLEKHA6, LOC124900453, NFASC, NUAK2, LEMD1-DT, BLACAT1, SLC26A9, RAB7B, AC244035.2, IL20, ENSG00000203709, ENSG00000284237, AL606753.2, ENSG00000287046,
ENSG00000228081, IRF6, ENSG00000289700, SYT14, SERTAD4, AL356310.1, VASH2, MTARC1, ENSG00000286231, ENSG00000238042, FAM177B, ENSG00000270598, STUM, LOC124904530, NUCKS1P1, LOC101927401, RNF187, AL160004.1, PGBD5, LOC124904544, FAM89A, AL353052.1, ENSG00000288760, AL160408.2, SNORA14B,
ENSG00000227236, MTND5P18, RGS7, ENSG00000226750, PLD5, SMYD3-AS1, RPL7AP82, AHCTF1, RNA5SP82, ENSG00000290683, OR14A2, TRIM58, AL392083.1, AL355597.1, AL731533.1, AC022535.1, LINC00705, LOC105376387, ENSG00000279575, MIR548AK, CDC123, NUDT5, AL355870.1, ENSG00000227175, ENSG00000229751,
ENSG00000232739, AC069549.2, LINC02643, BMI1, ENSG00000223928, GPR158, ENSG00000290434, MPP7, LOC105376478, ENSG00000289898, AL590068.1, LYZL2, LOC124906892, AL353600.1, MIR4683, ENSG00000259869, ZNF239, LINC00842, ANXA8, ENSG00000270369, VSTM4, ENSG00000236208, ENSG00000289527, ENSG00000233805, ENSG00000289158,
ENSG00000223841, AC026391.1, RTKN2, AC067751.1, DNAJC12, RUFY2, AL359844.1, COL13A1, NODAL, AC073176.2, ANAPC16, NUDT13, SYNPO2L-AS1, AC022400.4, PLAU, AL596247.1, ENSG00000232342, ZNF503-AS1, ENSG00000236797, LRMDA, AC010997.2, ENSG00000213513, AL450306.1, SFTPD, SH2D4B,
OPN4, ENSG00000289258, ENSG00000275015, LIPM, ACTA2-AS1, PANK1-AS1, ENSG00000289580, AL358613.2, ENSG00000234026, LOXL4, HPS1, HPS1-AS1, ENSG00000289758, HPSE2, PAX2, PDZD7, LINC02681, RNU2-43P, LINC03046, FGF8, FBXL15, SLC68A1, CYP17A1, ENSG00000213277, ENSG00000229256,
INA, COL17A1, AL353740.1, ENSG00000225292, MIR4483, ENSG00000279796, ENSG00000227096, SPMIP5, HSPA12A-AS1, EMX2, AL356419.1, LINC02944, GRK5-AS1, ENSG00000282413, FGFR2, BTBD16, AL731577.1, INSYN2A, MGMT, EBF3, ENSG00000230098, AL162274.2, LINC02870, VENTX, CYP2E1,
IFITM1, AC137894.1, CDHR5, AC131934.1, AP006621.2, CRACR2B, ENSG00000287935, BRSK2, CD81-AS1, AC131971.1, OSBPL5, ENSG00000221031, ENSG00000285498, ENSG00000229093, OR56A5, SYT9-AS1, LOC283299, CASC23, STK33, AC091053.1, ADM, DKK3, CALCA, ENSG00000254789, SAA2,
RNA5SP333, SAA2-SAA4, ENSG00000256464, LUZP2, LINC00678, ENSG00000281880, ENSG00000285283, ENSG00000276530, ENSG00000255207, LINC02722, ELF5, AL137224.1, EHF, ENSG00000215380, AC090692.3, AC090692.1, PRR5L, RNU6-365P, AC090138.1, AC010768.2, AC044839.3, DDB2, SLC43A3, MIR130A, SELENOH,
ENSG00000254732, RNU6-899P, ENSG00000255146, LOC105369329, ENSG00000255947, ENSG00000289268, UBXN1, SNORD28, LOC124900306, ATL3, MACROD1, CCDC88B, LINC02723, PYGM, MAJIN, MASCRNA, MIR4690, EFEMP2, ENSG00000289560, AP001885.3, CARNS1, ENSG00000255949, MIR6752, ENSG00000239559, AP003096.1,
CPT1A, FGF4, AP000879.2, ENSG00000255539, ENSG00000254924, P2RY2, LOC124902709, ENSG00000256347, FAM168A, KCNE3, AP001922.6, DGAT2, DGAT2-DT, ACER3, KCTD14, LOC124902723, ENSG00000279900, ENSG00000255311, ENSG00000250257, HIKESHI, ENSG00000280307, AP000676.5, AP005436.3, ENSG00000278980, SNORD6,
SNORA1, SNORA8, SNORA18, MIR1304, IZUMO1R, PIWIL4, ENSG00000255666, ENSG00000288789, PIWIL4-AS1, SRSF8, CNTN5, TRPC6, YAP1-DT, RNU7-159P, AP002961.1, MTND2P26, MTCO1P15, LINC02552, CARD18, SLN, RAB39A, ENSG00000290078, ARHGAP20, MIR4491, ENSG00000255093,
MIR34BHG, AP002008.1, PIH1D2, NKAPD1, TEX12, PLET1, LOC100132686, FXYD6-AS1, TTC36, AP000941.1, HYOU1-AS1, C2CD2L, NHERF4, LOC124900316, ENSG00000245385, AP001360.3, RPS4XP12, SORL1, SORL1-AS1, BLID, SNORD14C, SNORD14D, OR8B8, AP001893.3, ENSG00000278215,
ENSG00000254607, ENSG00000289936, LOC101929538, ENSG00000255220, ZBTB44-DT, ZBTB44, ADAMTS15, AP002856.2, NTM, NTM-AS3, ENSG00000279497, GLB1L3, ENSG00000289399, RNU4ATAC16P, WNT5B, ENSG00000287698, ENSG00000256030, ENSG00000250770, PLEKHG6, AC005840.2, CD27-AS1, ENSG00000269968, LPAR5, PIANP, GPR162,
ENSG00000176654, ENSG00000255356, FAM86FP, AC092745.5, CD69, CLEC9A, ENSG00000256803, OLR1, LINC02617, KLRK1-AS1, KLRC2, ENSG00000255641, KLRC1, RN7SKP134, H2AJ, ENSG00000289909, MGST1, LMO3, ZKSCAN7P1, IAPP, AC008250.2, C12orf71, ENSG00000256056, AC012150.1, TSPAN11,
LINC02406, SLC2A13, PDZRN4, AC090630.1, AC079684.1, ENSG00000240759, ENSG00000278896, ENSG00000257924, DHH, MCRS1, AC008147.1, FAM186A, GALNT6, AC121757.1, KRT75, KRT4, HOXC-AS2, HOXC8, ZNF385A, PA2G4, ANKRD52, ENSG00000144785, CNPY2, NXPH4, GLI1,
AGAP2, LRIG3, LRIG3-DT, RNU6-279P, AC025576.2, C12orf56, AC025262.4, HMGA2, NTAN1P3, ENSG00000256077, CPM, ENSG00000257302, AC090109.1, ENSG00000257364, AC124784.1, SYT1, ENSG00000257191, AC027288.1, SNRPGP20, ENSG00000258215, LOC100129589, RASSF9, ENSG00000279939, ENSG00000258290, NUDT4,
ENSG00000257252, RN7SL88P, AC016152.1, ANKS1B, AC078916.1, GOLGA2P5, ENSG00000290571, ANO4, AC026108.1, ENSG00000257415, HCFC2, GLT8D2, AC089985.1, ENSG00000256262, FOXN4, ANKRD13A, ENSG00000280426, ARPC3, MIR6760, OAS2, DRC10, TPCN1, ENSG00000257935, ENSG00000258244, AC078880.1,
MIR4472-2, HSPB8-AS1, MIR4498, B3GNT4, ENSG00000256044, KMT5A, AC068790.6, ENSG00000280354, ENSG00000255595, LINC02411, LINC02418, AC055717.2, FZD10, FZD10-AS1, ENSG00000279993, ENSG00000256810, MMP17, ENSG00000255703, FAM230C, ZMYM2, ENSG00000289860, ENSG00000234685, ENSG00000262619, LSP1P1, ENSG00000276958,
SNORA27, SNORD102, RNY1P1, AL136439.1, LINC00572, ENSG00000279499, FRY, N4BP2L1, LINC02343, SMAD9, ENSG00000233821, AL138963.4, ENSG00000251106, ITM2B, ARL11, ENSG00000289894, CNMD, ENSG00000237092, LINC00458, AL354821.1, ENSG00000234421, DIAPH3-AS1, LINC00355, MIR548X2, LMO7-AS1,
LINC00561, SLAIN1, MIR3665, ENSG00000236277, AL445647.1, RNY4P27, AL353581.1, ENSG00000270632, MIR4705, ENSG00000275968, RNA5SP38, AL138689.2, LINC00396, MIR8073, ENSG00000289010, MCF2L, ENSG00000235280, ENSG00000289354, ENSG00000289904, UPF3A, TEP1, ENSG00000258810, RNASE2, SLC39A2, AL161668.4,
AL161668.1, LINC00641, TRAV2, TRAV12-2, TRAV31, TRAV40, TRDD3, ENSG00000279656, HOMEZ, SLC22A17, EFS, DHRS4L2, DHRS4L1, ENSG00000258657, AL110292.1, LINC01551, SYF2P1, RNU6-7, AL161665.2, ENSG00000289111, NFKBIA, AL133163.3, NKX2-8, AL392023.1, ENSG00000286464,
AL512358.2, RPL32P29, ENSG00000258568, LINC00640, PTGER2, ENSG00000289424, LOC124903317, AL161757.2, OTX2, ENSG00000258776, ENSG00000258563, ENSG00000288928, MIR548H1, HSPA2-AS1, ENSG00000289290, MIR4706, ENSG00000258565, ENSG00000289180, DDX18P1, ENSG00000258957, SLC8A3, MED6, RN7SL683P, LOC124903342, ACOT4,
ENSG00000288797, AC005479.1, LTBP2, AC007686.2, AC007686.5, ZDHHC22, AC007375.3, ENSG00000205579, TTC8, CCDC88C, ENSG00000258446, SERPINA1, SERPINA9, SERPINA3, GSC, ENSG00000285205, LOC124903372, ENSG00000259084, ENSG00000275033, AL355102.5, LINC02325, RPL3P4, ENSG00000234648, AL162151.1, HHIPL1,
RN7SL523P, ENSG00000258666, ENSG00000276919, SNORD114-14, SNORD114-16, SNORD114-15, LOC124903417, ENSG00000258959, AL132801.1, CDC42BPB, ENSG00000289207, ENSG00000254279, IGHV3-23, IGHV7-27, IGHV3-30, IGHV3-38, IGHV1-67, LOC124900632, ENSG00000212528, MIR4715, ENSG00000256951, ENSG00000291058, AC102941.1, WHAMMP4, ENSG00000289083
